Organism: Homo sapiens
Source: Harmonizome dataset GO Biological Process Annotations 2023
Set type: biological process
Association: gene-biological process associations from curated gene annotations
Measurement: association by literature curation

Genes (57):
AP1G1, AP1G2, AP2A1, AP3D1, AP4M1, ARFGEF2, ARL3, CCDC22, CCDC93, COMMD1, CORO7, DNM2, DOP1B, EPS15, EXOC2, EXOC4, EXOC5, EXOC6, EXOC6B, EXOC7, EXOC8, GBF1, GGA1, GGA2, GGA3,
GOLGA7, GOPC, KIF16B, KLHL20, LLGL1, MON2, MYO1B, MYO5A, OSBPL5, RAB10, RAB14, RABEP1, RABIF, RP2, SCAMP1, SCAMP2, SCAMP3, SCFD1, SEC16A, SNAP23, SORCS1, SORL1, SORT1, STEAP2, SYS1,
VPS13A, VPS13C, VPS35L, VPS52, VPS54, VTI1A, VTI1B

Gene list: post-Golgi vesicle-mediated transport
The directed movement of substances from the Golgi to other parts of the cell, including organelles and the plasma membrane, mediated by small transport vesicles. (Gene Ontology, GO_0006892)
Link: http://amigo.geneontology.org/amigo/term/GO_0006892
